Organism: Dictyostelium discoideum
Source: Gene Ontology annotations
Aspect: biological process
Evidence codes: ISS sequence or structural similarity

Genes annotated directly (1):
- DDB_G0289993 (acyl-CoA oxidase): involved in, ISS

GO term: prostaglandin metabolic process
The chemical reactions and pathways involving prostaglandins, any of a group of biologically active metabolites which contain a cyclopentane ring due to the formation of a bond between two carbons of a fatty acid. They have a wide range of biological activities.
Identifier: GO:0006693
Synonyms: prostaglandin metabolism
Parent terms: is a prostanoid metabolic process
